Organism: Gallus gallus
Source: Gene Ontology annotations
Aspect: biological process
Evidence codes: IEA electronic annotation

Genes annotated directly: involved in, IEA (5):
BLOC1S6, GPR143, MREG, VPS33A, VPS33B

Further genes annotated to more specific terms (3):
BLOC1S5, RAB11A, RAB17

GO term: melanosome localization
Any process in which a melanosome is transported to, and/or maintained in, a specific location within the cell.
Identifier: GO:0032400
Synonyms: melanosome localisation
Parent terms: is a pigment granule localization
Child terms with annotated genes: establishment of melanosome localization (6); melanosome transport (6)
